Organism: Homo sapiens
Source: Harmonizome dataset DISEASES Curated Gene-Disease Association Evidence Scores
Set type: disease
Association: gene-disease associations by integrating evidence from manual literature curation
Measurement: association by literature curation

Genes (356):
DPAGT1, C5, TNNT1, VCL, MPZ, TNFRSF14, TXNDC12, COLQ, CRTAP, XRCC5, BANK1, MYH6, GNAS, ZFPM2, SCN4A, MYPN, SP7, TCF12, JPH2, GFPT1, SGCG, CACNA1S, DAG1, FCGR2B, TPM2,
BMP1, TRPS1, WNT1, MYOT, DYSF, MTO1, OSTM1, MYL2, KRAS, TRPV4, BLK, TPM1, CCR6, RXYLT1, RUNX1, TGFB3, CACNB4, NCF2, PLOD1, CCL21, ANKH, HLA-DQB1, MFN2, CD2, BSCL2,
TMEM43, RBM20, ABCC9, ATP2A1, FKTN, TNNC1, MATN3, CD40, KARS1, PKP2, MED25, POMT2, NDRG1, GJB1, IL21, MEGF8, IL2RB, ACTN2, PSEN1, SPG7, LITAF, INF2, PDK3, TGFBR1, DPM2,
FLNB, DYNC1H1, ACTC1, SDHA, SNX10, ITGAM, AARS1, POMT1, HK1, KIF1B, TRIM32, CYP27B1, PDCD1, TMEM38B, SLC39A13, RECQL4, DSG2, PRDM1, LAMA4, RAB7A, CHRNB1, CYP26B1, NEB, CD58, RAPSN,
MIR4315-1, SBF2, COL9A1, TAGAP, CHRNE, MIR4315-2, DMPK, EGR2, TRIM2, B4GALT7, TNF, LRP5, TBX20, CRPPA, GNB4, FKBP10, DSE, MESP2, GATA4, CLCN7, PTPRC, IL2, SERPINF1, COMP, TRAPPC11,
PRKAG2, MUSK, IRAK1, POR, SLC1A3, MTMR2, TCAP, COL3A1, POMGNT2, TWIST1, DNASE1L3, FCGR2A, TRAF6, PRX, COL9A3, HPRT1, AGK, RIPK1, SOST, HLA-B, TTN, CAV3, SELENON, CRYAB, PADI4,
TWNK, GDAP1, CNBP, NPPA, LFNG, IL6R, COL6A3, TRAF1, HSPB8, FGD4, MYOZ2, ASXL1, CR2, XRCC6, ERF, CFL2, POU3F1, ARID5B, MAP2K2, DPM1, TAFAZZIN, DSC2, TLR5, NEFL, RASGRP1,
SLC26A2, ANKRD1, EYA4, COL5A2, CA2, IRF5, DMD, SCN5A, ACADVL, DNM2, AFF3, SCO2, COL1A1, STAT4, TNFSF11, DHTKD1, FGFR1, SGCB, CHST14, COL11A2, PLN, BRAF, TLE3, DNAJB6, POMK,
CHRND, IRF8, FIG4, LTK, KCNA1, BIN1, CTNNA3, CHRNA1, RRM2B, LRSAM1, JUP, IL6ST, VDR, SYNE2, HLA-DQA1, KBTBD13, TYMP, DOK7, TNNI3, MAP2K1, ACAN, AGRN, MSX2, ACVR1, IKZF3,
B3GALNT2, DSP, PPIB, FLNC, PIP4K2C, TNXB, DPM3, NEXN, DES, B3GNT1, HSPB1, C4B, TNFRSF11B, FKBP14, KLHL40, SGCA, SKI, SBF1, IL11RA, RUNX2, CD5, PRDM16, COL6A2, YARS1, DLL3,
HLA-DRB1, BAG3, AIFM1, POMGNT1, SPRED2, SYNE1, ADAMTS2, CACNA1A, FKRP, FGFR2, TCIRG1, EMD, ITGA7, CALR3, PRKCQ, GATA3, SQSTM1, TNFAIP3, SLC11A1, EXT1, ERAP1, TGFB1, RCAN1, IL1A, DNA2,
MIF, ITGB3, RYR2, PLEKHG5, COL9A2, C4A, SLC25A4, CHAT, GJA5, CTLA4, RAB23, CLCN1, TSFM, ANO5, MYBPC3, H2AC11, DNASE1, REL, SGCD, IKBKG, LMNA, PABPN1, AARS2, PTPN22, TYK2,
PSEN2, FREM1, LDB3, GATAD1, FGFR3, PLEC, CAPN3, ACTA1, SLC2A10, LAMA2, COL1A2, PLOD2, MYL3, SERPINH1, GMPPB, ALX4, RYR1, GARS1, EXT2, IL2RA, TNFRSF11A, IFITM5, CD96, HLA-DPB1, RBPJ,
CSRP3, TREX1, TNFSF4, PXK, B3GALT6, COL2A1, COL5A1, HLA-A, DNAJC19, MGME1, HES7, GLI3, PMP22, MYH7, SOX9, TPM3, PRPS1, POLG, POLG2, LARGE1, IL23R, TNNT2, P3H1, TMPO, COL6A1,
CRP, CCN6, SH3TC2, CD28, MYLK2, KIF5A

Set: musculoskeletal system disease
A disease of anatomical entity that occurs in the muscular and/or skeletal system. (Human Disease Ontology, DOID_17)
